# aryl hydrocarbon receptor complex (GO:0034751)

Organism: Homo sapiens
Source: miEAA, GO Annotations indirect mature

microRNAs (209):
hsa-let-7a-5p, hsa-let-7b-5p, hsa-let-7c-5p, hsa-let-7d-5p, hsa-let-7e-5p, hsa-let-7f-5p, hsa-let-7g-5p, hsa-let-7i-5p, hsa-miR-107, hsa-miR-1197, hsa-miR-1226-3p, hsa-miR-1227-3p, hsa-miR-122b-3p, hsa-miR-1233-5p, hsa-miR-1238-5p, hsa-miR-124-3p, hsa-miR-1258, hsa-miR-125b-5p, hsa-miR-1273h-5p, hsa-miR-1297, hsa-miR-1302, hsa-miR-1304-3p, hsa-miR-130b-3p, hsa-miR-1343-5p, hsa-miR-142-3p,
hsa-miR-149-3p, hsa-miR-15b-5p, hsa-miR-16-1-3p, hsa-miR-17-3p, hsa-miR-181a-5p, hsa-miR-181d-5p, hsa-miR-185-3p, hsa-miR-186-5p, hsa-miR-18a-5p, hsa-miR-1909-3p, hsa-miR-192-5p, hsa-miR-193b-3p, hsa-miR-194-3p, hsa-miR-204-5p, hsa-miR-21-3p, hsa-miR-211-5p, hsa-miR-214-3p, hsa-miR-218-5p, hsa-miR-221-3p, hsa-miR-2467-5p, hsa-miR-25-3p, hsa-miR-26a-5p, hsa-miR-26b-5p, hsa-miR-27a-3p, hsa-miR-27b-3p,
hsa-miR-296-3p, hsa-miR-29a-3p, hsa-miR-30b-3p, hsa-miR-30c-1-3p, hsa-miR-30c-2-3p, hsa-miR-3117-3p, hsa-miR-3117-5p, hsa-miR-3122, hsa-miR-3144-5p, hsa-miR-3152-5p, hsa-miR-3191-3p, hsa-miR-32-5p, hsa-miR-320a-3p, hsa-miR-324-5p, hsa-miR-329-3p, hsa-miR-335-5p, hsa-miR-3619-5p, hsa-miR-362-3p, hsa-miR-363-3p, hsa-miR-367-3p, hsa-miR-3674, hsa-miR-3675-5p, hsa-miR-3680-5p, hsa-miR-3689a-3p, hsa-miR-3689b-3p,
hsa-miR-3689c, hsa-miR-370-3p, hsa-miR-375-3p, hsa-miR-377-5p, hsa-miR-383-3p, hsa-miR-383-5p, hsa-miR-3913-5p, hsa-miR-3927-3p, hsa-miR-3941, hsa-miR-4280, hsa-miR-4283, hsa-miR-4284, hsa-miR-4298, hsa-miR-4300, hsa-miR-4325, hsa-miR-4451, hsa-miR-4458, hsa-miR-4465, hsa-miR-4489, hsa-miR-4494, hsa-miR-4500, hsa-miR-450a-1-3p, hsa-miR-4530, hsa-miR-455-3p, hsa-miR-4639-3p,
hsa-miR-4641, hsa-miR-4645-3p, hsa-miR-4648, hsa-miR-4652-5p, hsa-miR-4688, hsa-miR-4699-5p, hsa-miR-4716-3p, hsa-miR-4717-3p, hsa-miR-4723-5p, hsa-miR-4728-5p, hsa-miR-4731-3p, hsa-miR-4761-5p, hsa-miR-4774-3p, hsa-miR-4775, hsa-miR-4789-3p, hsa-miR-4798-3p, hsa-miR-4801, hsa-miR-484, hsa-miR-485-5p, hsa-miR-494-3p, hsa-miR-5003-5p, hsa-miR-501-5p, hsa-miR-505-5p, hsa-miR-513a-5p, hsa-miR-545-5p,
hsa-miR-548a-3p, hsa-miR-548ac, hsa-miR-548ae-3p, hsa-miR-548ah-3p, hsa-miR-548aj-3p, hsa-miR-548am-3p, hsa-miR-548aq-3p, hsa-miR-548ar-3p, hsa-miR-548az-3p, hsa-miR-548bb-3p, hsa-miR-548d-3p, hsa-miR-548e-3p, hsa-miR-548f-3p, hsa-miR-548h-3p, hsa-miR-548j-3p, hsa-miR-548x-3p, hsa-miR-548z, hsa-miR-550b-2-5p, hsa-miR-550b-3p, hsa-miR-5582-3p, hsa-miR-5591-5p, hsa-miR-5697, hsa-miR-5698, hsa-miR-603, hsa-miR-6073,
hsa-miR-6086, hsa-miR-6090, hsa-miR-615-3p, hsa-miR-625-5p, hsa-miR-626, hsa-miR-634, hsa-miR-6499-3p, hsa-miR-6505-3p, hsa-miR-6510-5p, hsa-miR-6513-5p, hsa-miR-6516-5p, hsa-miR-665, hsa-miR-6716-5p, hsa-miR-6722-3p, hsa-miR-6726-5p, hsa-miR-6743-5p, hsa-miR-6758-5p, hsa-miR-6760-3p, hsa-miR-6778-5p, hsa-miR-6779-5p, hsa-miR-6780a-5p, hsa-miR-6785-5p, hsa-miR-6788-5p, hsa-miR-6794-5p, hsa-miR-6798-5p,
hsa-miR-6799-5p, hsa-miR-6807-5p, hsa-miR-6810-5p, hsa-miR-6817-3p, hsa-miR-6827-5p, hsa-miR-6831-5p, hsa-miR-6832-3p, hsa-miR-6832-5p, hsa-miR-6840-3p, hsa-miR-6844, hsa-miR-6856-5p, hsa-miR-6870-5p, hsa-miR-6873-3p, hsa-miR-6873-5p, hsa-miR-6876-3p, hsa-miR-6883-5p, hsa-miR-6884-5p, hsa-miR-6893-3p, hsa-miR-7106-5p, hsa-miR-7110-3p, hsa-miR-7111-5p, hsa-miR-761, hsa-miR-7703, hsa-miR-7977, hsa-miR-8485,
hsa-miR-877-3p, hsa-miR-887-5p, hsa-miR-920, hsa-miR-92a-3p, hsa-miR-92b-3p, hsa-miR-93-3p, hsa-miR-933, hsa-miR-939-5p, hsa-miR-98-5p
